Organism: Mus musculus
Source: Alliance of Genome Resources disease annotations
Evidence codes: IEA electronic annotation; TAS traceable author statement

Associated genes (1):
- Tnnt2 (troponin T2, cardiac): implicated, TAS (Tg(Myh6-Tnnt2*R92Q)2Lnwd) PMID:10449439; TAS (Tg(Myh6-Tnnt2*R92L)1Jcf) PMID:16326803; TAS (Tg(Myh6-Tnnt2)117Lnwd) PMID:9637714; 2 more | implicated via orthology, IEA based on TNNT2 (Hsa)

Disease: hypertrophic cardiomyopathy 2
A familial hypertrophic cardiomyopathy that has material basis in heterozygous mutation in the cardiac troponin-T2 gene (TNNT2).
Identifier: DOID:0110308
Synonyms: cardiomyopathy familial hypertrophic 2; CMH2
Parent terms: is a familial hypertrophic cardiomyopathy
